# sinus bradycardia

Organism: Mus musculus
Source: Mouse Genome Informatics, Mammalian Phenotype annotations of single-gene genotypes

a type of decreased heart rhythm in which fewer than the normal number of impulses arise from the sinoatrial (SA) node

Genes whose perturbation gives this phenotype (14):
- Ank2 (ankyrin 2, brain): Ank2<em1Melr>/Ank2<em1Melr> PMID:37182735
- Cacna1d (calcium channel, voltage-dependent, L type, alpha 1D subunit): Cacna1d<tm1Jst>/Cacna1d<tm1Jst> PMID:26831068
- Calm1 (calmodulin 1): Calm1<em1Allg>/Calm1<+> PMID:37589122
- Calm2 (calmodulin 2): Calm2<em1Allg>/Calm2<+> PMID:37589122
- Hcn1 (hyperpolarization activated cyclic nucleotide gated potassium channel 1): Hcn1<tm2Kndl>/Hcn1<tm2Kndl> PMID:24218458
- Popdc1 (popeye domain cAMP effector 1): Popdc1<tm1Tbd>/Popdc1<tm1Tbd> PMID:22354168
- Popdc2 (popeye domain containing 2): Popdc2<tm1Tbd>/Popdc2<tm1Tbd> PMID:22354168
- Prkag2 (protein kinase, AMP-activated, gamma 2 non-catalytic subunit): Prkag2<tm1.1Geno>/Prkag2<tm1.1Geno> PMID:29097735
- Scn10a (sodium channel, voltage-gated, type X, alpha): Scn10a<Psm>/Scn10a<Psm> PMID:22087007
- Scn5a (sodium channel, voltage-gated, type V, alpha): Scn5a<tm1Clhh>/Scn5a<+> PMID:22287583; Scn5a<em1Coop>/Scn5a<em1Coop> PMID:30371314
- Senp2 (SUMO/sentrin specific peptidase 2): Senp2<tm1Eyeh>/Senp2<tm1Eyeh> PMID:25189211
- Slc30a5 (solute carrier family 30 (zinc transporter), member 5): Slc30a5<tm1Ynak>/Slc30a5<tm1Ynak> PMID:12095919
- Sp4 (trans-acting transcription factor 4): Sp4<tm1Krc>/Sp4<tm1Krc> PMID:11007485
- Tbx3 (T-box 3): Tbx3<tm2.1Moon>/Tbx3<tm2.1Moon> PMID:22203979

Identifier: MP:0010637
Parent terms: is a decreased heart rate
